Gene list: making
Species: Homo sapiens
Database: Harmonizome dataset GeneRIF Biological Term Annotations
Set type: biological term
Association: gene-biological term associations from literature-supported statements describing functions of genes
Measurement: association by literature curation

Genes (175):
ACAD9, ACP1, ADAM12, ADAM15, ADARB1, AGR3, AKT1, ALDH1B1, AMELX, AMH, APP, ATF4, AURKB, BAG1, BCAT1, BCL2, BCL2L11, BDNF, BIRC5, BMP4, BRAF, BRCA1, BRCA2, C5AR1, C5AR2,
CALCA, CASP3, CASP8, CASR, CCDC88A, CD59, CD69, CD80, CD86, CDC25A, CDKN1A, CDSN, CFI, CHGA, CNR2, COIL, COL9A2, COMT, CSF1, CTNND1, CUL3, CXCL10, CYP2J2, DBNL, DCLRE1C,
DCPS, DGKH, DIABLO, EGFR, EIF2AK4, EP300, ERBB2, ERCC1, ESR1, F13A1, FCGR2B, FCGR3A, FEN1, FGF14, FGFR2, FLT1, FN1, FOXP3, GHRL, GIPR, GJA1, GJB2, GNA15, GRB7, H3-4,
HIP1R, HLA-B, HLA-C, HLA-G, HMGA2, HNRNPK, HTR1A, IDH1, IDH2, IDO1, IFNGR2, IFNL3, IL10, IL1A, IL1B, IL1RN, IL6, IL6R, IL6ST, IMPACT, INHA, INHBB, ITPR1, JAK2, KCNE2,
KCNH1, KCNK2, KCNQ1, KLK13, KRT7, KRT9, LGALS3, LGALS9, LORICRIN, LRP6, LRRK2, MAPK1, MAPK3, MBL2, MGMT, MIR155, MKI67, MMP1, MMP9, MUC1, MYC, MYD88, NAA16, NOTCH1, NR0B2,
NR2E3, PAX2, PDCD1, PGP, POLG, PPARA, PRKDC, PRNP, PTEN, PTGS2, PTK2B, RAP1GDS1, RFC1, RNASE1, ROCK1, ROR1, RPS26, SKP2, SLC1A2, SLC1A3, SLC6A4, SMAD7, SNCA, SNTN, SOD1,
SOD2, SPG11, SPP1, SSRP1, STAT3, STAT5A, STEAP1B, STK11, SUPT16H, SYK, TFF1, TFF3, TMEM45A, TP53, TPH1, TPH2, UGCG, UGT1A1, USP6, VEGFA, VEGFC, VEGFD, WT1, XIAP, ZBTB33
